# ZNF747 (zinc finger protein 747)

Organism: Homo sapiens
Source: ChEA3, ARCHS4 co-expression library
Content: the 300 genes whose expression follows the factor's most closely across public RNA-seq samples

Co-expressed genes (300):
TCF23, FLT3LG, CA5A, ZBTB8B, ZNF556, TSLIG3C, P2RX5-TAX1BP3, BCAS4, SDR16C6P, TMEM266, ZNF713, FAM221A, AP4S1, MRPS17P1, NPFFR1, C5AR2, RDH13, ZNF793, USHBP1, ZNF785, PDCD6IPP2, PDE4C, ADRA1A, MDS2, ZNF716,
GTF2IRD2, CATSPERG, SPRYD4, SLC25A45, CCNB3P1, TRIM73, ZNF774, OPA3, NMNAT1, TLCD2, IZUMO2, PPP5D1P, ZDHHC24, OR7D2, UQCRHL, TCEANC2, RILPL1, CTNNA1, CLTC, AMD1P4, MSH5, MOGAT3, ZBTB3, HCAR1, SFXN2,
ADGRD2, LINC02210, PSPN, IPO7, MORN3, ZBTB8A, RBM22P2, TMEM213, BAK1P1, PTGR2, AFMID, COX18, ZNF321P, NUGGC, RAD23B, MPV17L, ZNF665, SCIMP, CNR2, SLC51A, SLC26A8, TCEANC, CATIP, TRIM72, MTND4P30,
CLN3, CDC42BPB, PCDHB1, ZNF891, ZNF850, PKD1L2, SCLY, ZNF8, TMEM105, IDO2, FCAR, PTGES3L, ZNF554, ATP1A4, CCDC142, MANSC1, PGBD4, RPS6P20, SLC27A5, SLC36A2, PDZD7, KCTD19, DAND5, PRR19, RHBG,
TFAP4, ZNF383, POLN, NIFKP4, SH2D3A, TSPAN10, ABHD1, CFAP92, KIR3DX1, SAMD3, YWHAEP2, CARD14, SUZ12P1, VENTXP4, CLIC4, SFT2D3, SLC52A1, TRAPPC5, GEMIN6, CLNK, IGHD1-1, IGHD1-14, IGHD1-20, IGHD1-26, IGHD1-7,
IGHD1OR15-1A, IGHD1OR15-1B, IGHD2-21, IGHD4-11, IGHD4-17, IGHD4-23, IGHD4-4, IGHD4OR15-4A, IGHD4OR15-4B, IGHD5-12, IGHD5-18, IGHD5-24, IGHD5-5, IGHD5OR15-5A, IGHD5OR15-5B, IGHD6-13, IGHD6-19, IGHD6-25, IGHD6-6, IGHD7-27, IGHVIII-22-2, TRBD1, TRDD1, TRDD2, TRDD3,
NMTRS-TGA3-1, TRIM60P10Y, LRRC36, OLA1P2, ZNF674, OR9G3P, FAAP24, ZNF557, ELOCP4, CEACAM22P, IGHD3OR15-3A, IGHD3OR15-3B, F2RL3, PCDHGA6, MRI1, LRRC57, TSPY21P, KRTAP5-14P, ELOCP13, ZNF382, HAMP, HDLBP, DDX50P1, SPIRE2, NFE2L1,
SCAND2P, CFAP221, TSPY16P, SLC30A2, HYKK, H2BC26, U2AF1L4, MYOF, SGK3, IGHD2OR15-2A, IGHD2OR15-2B, FOXL2NB, ZNF70, PROSER3, HMGB1P8, MTND3P3, KCNE1, FAM9B, ZNF835, ZNF619, ZNF500, ZNF385C, DAPK2, MR1, ITGB1,
STPG1, KLC3, GANAB, STAG3L3, CSTL1, ZNF490, LAIR1, ANKS4B, STMND1, GSDMA, CABP4, ADAMTS7P4, LRRD1, TSPAN19, MILR1, RPS6KA5, KIF5B, CDY8P, ELOCP33, PLA2G2C, MCF2L2, ELOCP9, BLTP2, GUSBP2, LRRC59,
PICALM, PCDHGA8, FER1L5, GABPB2, ZNF506, ZNF843, HERC2P5, MORN1, KIF6, HERC2P8, PSMG4, ZBTB25, ZNF829, DMAC2L, STOML1, FAM120A, ZC3H12D, STKLD1, DMC1, TRIM65, EIF4G1, ACBD7, TBXA2R, KCNG4, FAM168B,
PXMP4, BNIP3P37, COQ6, TERB1, TPM4, AP2B1, MTND3P20, DRC8, CANX, BNIP3P28, DUSP28, ZNF101, STAG3L2, APP, ACTN4, FAM227A, SLC35E3, SPATA6L, ATP6V0D2, MARVELD2, SLC24A4, SEPTIN10, ZNF726, NOS1, SIGLEC11,
MAS1, ACTR2, BDH1, PLEKHD1, NICN1, ADAM9, PKM, PDE11A, SNX29P2, ZNF969P, CYP27C1, ZNF320, RPAIN, ABL1, ZNF431, RNF222, RPL21P135, MAGEA10, TMEM134, CDC50A, ZNF396, TM9SF3, PRORSD1P, PCBD2, MYH9
